# ZNF333 (zinc finger protein 333)

Organism: Homo sapiens
Source: DoRothEA, low-confidence levels D and E
Confidence scale: A (highest, curated) to E (lowest, predicted from motifs or co-expression)

Confidence E, positive mode of regulation (448):
MDC1, GPRASP1, NRF1, ZNF532, EID2B, GATAD1, RPAIN, PIGL, REV1, UBE2V1, LENG8, FNBP4, SACS, BRWD3, CWF19L1, GRM2, CDK9, SENP7, FAHD1, CIRBP, CFAP69, MYEF2, LMBR1L, RBSN, PREX2,
MARCHF6, NPHP3, ZNF25, NR2C1, PEX1, HYDIN, BAZ2A, PCDHB15, CEP85L, ZFP28, RBM5, NDST2, KIAA1328, RBM25, ZNF548, QTGAL, DDX5, CBLB, CFLAR, LCAT, ZDHHC6, WDFY2, TNRC6A, PRDM15, EXOC3,
PIP4P1, CYP46A1, POU6F1, ZNF660, ZNF347, AMY2B, LRRC49, BOD1L1, SESTD1, DTWD1, CHIC1, DMTF1, TPP2, ZNF655, DDHD1, MTMR14, SNRNP200, PLEKHA1, MECP2, RAB2B, FXYD7, TMEM67, INTS11, LUC7L2, ARMCX4,
PHF8, DYNC2I1, ZNF354B, ZNF224, SEMA4C, POLG2, RICTOR, MCM3AP, INPP5B, SMC5, LY6G5B, GRB10, PDE8A, PI4KB, RHBDF1, HNRNPH1, TAF1, TUBE1, ALG9, LAS1L, SIN3B, UBE2L3, NUP85, CENPV, SF3B1,
SLC4A5, KDM3A, RBBP6, PRPF3, PGBD1, CCDC57, CLK4, ZNF558, CLCN6, RUFY2, MAPK8IP3, DBI, BBS5, PCBP2, CEP95, TNS2, FPGT-TNNI3K, DDX39B, ZNF335, GPR173, L3MBTL1, METTL3, BRD9, MAU2, EIF4ENIF1,
ZNF418, RTEL1-TNFRSF6B, ADARB1, WSB1, PRPF39, PIGG, STX16-NPEPL1, RTTN, WDR75, DNHD1, MAP3K12, FYRD1, TRPC1, SPG7, SRSF10, ZNF26, ZNF343, STK31, ZGRF1, NEU3, SLC4A8, RAD54L2, GUCA1B, USP49, ZDHHC17,
NSD3, ZNF483, PHC1, CCNL2, GPATCH2L, DHX35, UBAP1L, GABBR1, MYO15A, CCDC93, POU2F1, HGSNAT, MSTO1, CAPRIN2, SLC25A28, SLC37A3, UIMC1, CDH19, EXOSC10, RNF217, ZNG1C, MAPKAPK5, VAMP4, HECTD2, DHX38,
TIAL1, PTBP2, INPP4A, KMT2E, ZNF397, NBPF9, ZXDC, OVGP1, PHLDB1, CSAD, SYCP2L, UGGT2, SUN1, PCF11, ATP5MC3, ABHD18, FOXJ3, FAM76B, TLCD5, HPS4, ING5, FBXL12, LRCH3, MKNK1, MICU3,
KCTD13, TMSB15B, CECR2, TUBGCP6, NR2C2, ATG12, BCLAF3, UVSSA, SCAF8, DZIP1L, EVC2, ANAPC2, SF1, CTC1, GTF2IRD2B, CCDC66, MAML1, GOLGA6L4, CDH4, ZZEF1, ANKLE2, ZNF445, ZNF529, TARS3, ANKRD10,
DENND5A, DYNC2H1, IST1, ADAM32, ZNF829, TRMT10B, SETD1B, GIGYF1, ZNF302, ZNF160, STAT5B, CRIPAK, NBPF12, ZKSCAN8, KIZ, SZT2, ENTPD4, TNKS, OGT, CASC3, PAN3, PRPF40B, TTLL3, SCHIP1, PRP4K,
ZNF665, CWF19L2, ATP11C, TRMT11, XPC, ZNF169, IHO1, SLC9A5, PLEKHH2, KHDC4, TMBIM6, NSMCE4A, TMEM231, PAXBP1, CERS5, PNISR, DNAJC18, SLC9A8, NUMA1, DGKD, LDB1, U2SURP, DELE1, DICER1, YTHDC2,
RNPC3, CMTR1, ZRANB2, INO80D, RXRB, PLCG1, METTL22, ERCC3, ZNF512, MC1R, ZSCAN9, RNF115, COG1, DIP2C, EXOSC8, ZNF461, SRRM1, DVL3, AHI1, THOC1, DZANK1, SAP30BP, EDRF1, HERC5, CRAMP1,
UFC1, SLC23A2, UQCR10, DCAF16, STAT2, PEAK1, RIMKLB, MAP4K5, CENATAC, METTL17, WDR37, CPLANE1, SFPQ, PCGF3, AGBL3, EDC4, ANGEL2, NONO, ZNF566, GTF2IRD2, STARD9, SEC61A2, NAA16, ZNF496, NKTR,
SDR39U1, TECTA, MAN2A2, UQCRQ, ILKAP, NEMP1, STRADA, HDAC7, DENND6A, ASXL1, SFSWAP, NUP107, ZC3H7A, ZNF383, XAB2, GON4L, ASB14, CHD2, BRD1, SP140L, ARGLU1, CCDC50, ZNF783, CFAP91, FAM209A,
RBMS2, CREBZF, DDHD2, ANKHD1, RBPJ, UNKL, SLC25A27, TTC17, ATG2B, FUS, MSL3, NDUFB3, USP44, SETDB1, SLC6A16, RNF146, DDX51, LUC7L3, MYSM1, PABIR2, USP11, ZC3H6, TNRC6C, DPH7, ZNF251,
WDR91, PRKAA1, SLC25A36, PHIP, SENP6, CRTC2, GK5, GPATCH8, CRBN, U2AF1, KANSL3, AARSD1, PIAS3, NEK3, SRSF11, WDR19, MAN2C1, TENM1, WDR90, ICA1L, CRYZL1, TMPRSS5, GNL1, ARNT, ZNF662,
ERICH1, CCDC39, PNN, PER2, BEND7, AGO4, AASS, NDUFA8, HNRNPDL, PCNX2, BTAF1, MED23, ARFGAP1, EXOSC9, MPHOSPH8, ELF2, PARP6, KHNYN, ZNF354C, CPSF6, DDX42, CCDC82, TSC1, RBPMS, DDX17,
ATP6V1D, CEP126, HSD17B3, PRSS53, TBP, PLPPR2, TTC32, RBM28, SRRM2, TCERG1, MTR, MRNIP, TRAF5, BBS4, POFUT2, DOP1A, SRSF5, DCAF8, SECISBP2, TJAP1, UHRF2, RNF32, TRIM39
